Organism: Xenopus laevis
Source: Alliance of Genome Resources disease annotations
Evidence codes: IEA electronic annotation

Associated genes (1):
- lrp5.L (LDL receptor related protein 5 L homeolog): implicated via orthology, IEA based on LRP5 (Hsa)

Disease: exudative vitreoretinopathy 4
An exudative vitreoretinopathy that has material basis in homozygous, compound heterozygous, or heterozygous mutation in the LRP5 gene on chromosome 11q13.2.
Identifier: DOID:0111411
Synonyms: EVR4
Parent terms: is a exudative vitreoretinopathy; is a autosomal genetic disease
